Organism: Homo sapiens
Source: miEAA, miRTarBase mature

microRNAs (5):
hsa-miR-4742-3p hsa-miR-515-5p hsa-miR-519d-5p hsa-miR-519e-5p hsa-miR-5695

microRNA set: HFE2
